Organism: Rattus norvegicus
Source: Rat Genome Database disease ontology annotations
Evidence codes: ISO sequence orthology

Genes annotated directly (1):
- Atp6ap2 (ATPase H+ transporting accessory protein 2): ISO from OMIM; ISO from ClinVar PMID:25741868

Disease: congenital disorder of glycosylation type IIr
A congenital disorder of glycosylation type II that is characterized by infantile onset of liver failure, recurrent infections due to hypogammaglobulinemia, and cutis laxa and that has material basis in hemizygous mutation in the ATP6AP2 gene on chromosome Xp11.
Identifier: DOID:0051048
Synonyms: CDG2R; CDG IIr; CDGIIR
Parent terms: is a congenital disorder of glycosylation type II; is a X-linked recessive disease
